Curated Gene Ontology annotations of one organism
Evidence codes: ISS sequence or structural similarity

plasma membrane (cellular component, GO:0005886)
- MC1R (Melanocyte-stimulating hormone receptor): located in, ISS

Organism: Saguinus geoffroyi
